Organism: Danio rerio
Source: Alliance of Genome Resources disease annotations
Evidence codes: IEA electronic annotation

Associated genes (2):
- naa10 (N-alpha-acetyltransferase 10, NatA catalytic subuni): implicated via orthology, IEA based on NAA10 (Hsa)
- bcor (BCL6 corepressor): implicated via orthology, IEA based on BCOR (Hsa)

Disease: syndromic microphthalmia 1
A syndromic microphthalmia characterized by unilateral or bilateral microphthalmia or anophthalmia and defects in the skeletal and genitourinary system that has material basis in mutation in the NAA10 gene on chromosome Xq28.
Identifier: DOID:0111799
Synonyms: ANOP1; anophthalmia - microphthalmia; Lenz dysmorphogenic syndrome; Lenz dysplasia; Lenz microphthalmia; Lenz microphthalmia syndrome
Parent terms: is a syndromic microphthalmia; is a Anophthalmia; is a X-Linked Intellectual Developmental Disorders
